Klf3
Mus musculus, miEAA, TransmiR Transcription factors precursor

microRNAs (137):
- mmu-mir-101b
- mmu-mir-101c
- mmu-mir-12185
- mmu-mir-12186
- mmu-mir-12192
- mmu-mir-12193
- mmu-mir-12196
- mmu-mir-12202
- mmu-mir-125b-1
- mmu-mir-1306
- mmu-mir-146b
- mmu-mir-149
- mmu-mir-17
- mmu-mir-185
- mmu-mir-1894
- mmu-mir-18a
- mmu-mir-1902
- mmu-mir-191
- mmu-mir-1933
- mmu-mir-1942
- mmu-mir-1949
- mmu-mir-1958
- mmu-mir-1960
- mmu-mir-1967
- mmu-mir-1970b
- mmu-mir-19a
- mmu-mir-19b-1
- mmu-mir-207
- mmu-mir-20a
- mmu-mir-26a-2
- mmu-mir-3061
- mmu-mir-3064
- mmu-mir-3081
- mmu-mir-3084-1
- mmu-mir-30a
- mmu-mir-30d
- mmu-mir-3102
- mmu-mir-3109
- mmu-mir-32
- mmu-mir-33
- mmu-mir-331
- mmu-mir-339
- mmu-mir-345
- mmu-mir-3618
- mmu-mir-425
- mmu-mir-484
- mmu-mir-5134
- mmu-mir-546
- mmu-mir-5616
- mmu-mir-5618
- mmu-mir-5620
- mmu-mir-5627
- mmu-mir-6236
- mmu-mir-6345
- mmu-mir-6371
- mmu-mir-6374
- mmu-mir-6400
- mmu-mir-6403
- mmu-mir-6418
- mmu-mir-6537
- mmu-mir-6541
- mmu-mir-6546
- mmu-mir-678
- mmu-mir-6896
- mmu-mir-6902
- mmu-mir-6904
- mmu-mir-6905
- mmu-mir-6909
- mmu-mir-6911
- mmu-mir-6913
- mmu-mir-6919
- mmu-mir-6930
- mmu-mir-6936
- mmu-mir-6937
- mmu-mir-6942
- mmu-mir-6945
- mmu-mir-6948
- mmu-mir-6951
- mmu-mir-6952
- mmu-mir-6956
- mmu-mir-6958
- mmu-mir-6965
- mmu-mir-6968
- mmu-mir-6970
- mmu-mir-6971
- mmu-mir-6977
- mmu-mir-6985
- mmu-mir-6986
- mmu-mir-6987
- mmu-mir-6991
- mmu-mir-6996
- mmu-mir-6997
- mmu-mir-6998
- mmu-mir-7001
- mmu-mir-7003
- mmu-mir-7009
- mmu-mir-7014
- mmu-mir-7017
- mmu-mir-7027
- mmu-mir-7031
- mmu-mir-7032
- mmu-mir-7034
- mmu-mir-7035
- mmu-mir-7036b
- mmu-mir-7039
- mmu-mir-7040
- mmu-mir-7041
- mmu-mir-7042
- mmu-mir-7073
- mmu-mir-7077
- mmu-mir-7078
- mmu-mir-7079
- mmu-mir-7080
- mmu-mir-7085
- mmu-mir-7089
- mmu-mir-7090
- mmu-mir-7091
- mmu-mir-7118
- mmu-mir-7212
- mmu-mir-7237
- mmu-mir-7578
- mmu-mir-7647
- mmu-mir-7650
- mmu-mir-7655
- mmu-mir-7658
- mmu-mir-7662
- mmu-mir-7663
- mmu-mir-7680
- mmu-mir-7682
- mmu-mir-7687
- mmu-mir-8093
- mmu-mir-8097
- mmu-mir-8098
- mmu-mir-8102
- mmu-mir-8107
- mmu-mir-8111
- mmu-mir-92a-1
